GO term: adenosine deaminase activity
Species: Nakaseomyces glabratus CBS 138
Database: Gene Ontology annotations
Description: Catalysis of the reaction: adenosine + H2O = inosine + NH4+.
Identifier: GO:0004000
Synonyms: adenosine deaminase reaction
Parent terms: is a hydrolase activity, acting on carbon-nitrogen (but not peptide) bonds, in cyclic amidines; is a deaminase activity
Child terms with annotated genes: tRNA-specific adenosine deaminase activity (2)
Aspect: molecular function
Evidence codes: IEA electronic annotation

Genes annotated directly (1):
- CAGL0H07733g: enables, IEA

Further genes annotated to more specific terms (1):
- CAGL0A00847g
